Organism: Homo sapiens
Source: Enrichr library Rummagene kinases
Set type: gene sets mined from supplementary tables of open-access papers
Resource: https://rummagene.com/

Genes (14):
- ATP6V1B2 (ATPase H+ transporting V1 subunit B2)
- CALR (calreticulin)
- CD70 (CD70 molecule)
- CTNNB1 (catenin beta 1)
- EGR1 (early growth response 1)
- FGFR3 (fibroblast growth factor receptor 3)
- HNRNPA2B1 (heterogeneous nuclear ribonucleoprotein A2/B1)
- JAK3 (Janus kinase 3)
- MED12 (mediator complex subunit 12)
- NRAS (NRAS proto-oncogene, GTPase)
- POT1 (protection of telomeres 1)
- SMARCA4 (SWI/SNF related BAF chromatin remodeling complex subunit ATPase 4)
- TCF3 (transcription factor 3)
- UBE2A (ubiquitin conjugating enzyme E2 A)

Gene list: PMC8692450-41598 2021 3709 MOESM1 ESM.doc-1-ABL1 ABL1
Study: PMC8692450
